cerebral giant cell
Homo sapiens, Harmonizome dataset TISSUES Text-mining Tissue Protein Expression Evidence Scores

A pair of symmetrical, giant, serotonin-containing neurones have been found in the cerebral ganglia of the pulmonate molluscs Limax, Ariolimax, Helix, Planorbis and Helisoma and the opisthobranch molluscs Aplysia, Tritonia and Pleurobranchaea and in the snail Lymnaea stagnalis. (BRENDA Tissue and Enzyme Source Ontology, BTO_0004262)

Set type: tissue
Association: protein-tissue associations from automated text-mining of biomedical literature
Measurement: association by text-mining

Genes (18):
- HHAT (hedgehog acyltransferase)
- PEX1 (peroxisomal biogenesis factor 1)
- PEX6 (peroxisomal biogenesis factor 6)
- RASD1 (ras related dexamethasone induced 1)
- HTR3A (5-hydroxytryptamine receptor 3A)
- CREB1 (cAMP responsive element binding protein 1)
- ATF4 (activating transcription factor 4)
- NPS (neuropeptide S)
- EIF4EBP1 (eukaryotic translation initiation factor 4E binding protein 1)
- HBEGF (heparin binding EGF like growth factor)
- RPS6KB1 (ribosomal protein S6 kinase B1)
- GATA4 (GATA binding protein 4)
- FGFR2 (fibroblast growth factor receptor 2)
- INS (insulin)
- BMP4 (bone morphogenetic protein 4)
- GUCY2C (guanylate cyclase 2C)
- NPR1 (natriuretic peptide receptor 1)
- INSR (insulin receptor)
